GO term: kinase activator activity
Species: Sus scrofa
Database: Gene Ontology annotations
Description: Binds to and increases the activity of a kinase, an enzyme which catalyzes of the transfer of a phosphate group, usually from ATP, to a substrate molecule.
Identifier: GO:0019209
Parent terms: is a enzyme activator activity; is a kinase regulator activity
Child terms with annotated genes: protein kinase activator activity (107)
Aspect: molecular function
Evidence codes: IEA electronic annotation

Genes annotated directly (1):
- MALT1 (MALT1 paracaspase): contributes to, IEA

Genes annotated directly: enables, IEA (7):
TAB1 EEF1A1 LAMTOR3 PIK3R1 TREM2 RGPD4 ITSN1

Further genes annotated to more specific terms (107):
- GRM5 (glutamate metabotropic receptor 5)
- NGF (nerve growth factor)
- MAP2K1 (mitogen-activated protein kinase kinase 1)
- MAP2K2 (mitogen-activated protein kinase kinase 2)
- MT3 (metallothionein 3)
- CAB39L (calcium binding protein 39 like)
- RAD50 (RAD50 double strand break repair protein)
- TGFB1 (transforming growth factor beta 1)
- CCND2 (cyclin D2)
- WNK1 (WNK lysine deficient protein kinase 1)
- CIMAP3 (ciliary microtubule associated protein 3)
- A0A287BHR5
- TPX2 (TPX2 microtubule nucleation factor)
- CKS2 (CDC28 protein kinase regulatory subunit 2)
- ALKAL1 (ALK and LTK ligand 1)
- CCDC88A (coiled-coil domain containing 88A)
- MOB1A (MOB kinase activator 1A)
- GPRC5D (G protein-coupled receptor class C group 5 member D)
- ABI1 (abl interactor 1)
- RHEBL1 (RHEB like 1)
- MAP3K13 (mitogen-activated protein kinase kinase kinase 13)
- EREG (epiregulin)
- MNAT1 (MNAT1 component of CDK activating kinase)
- PARP16 (poly(ADP-ribose) polymerase family member 16)
- MAP3K20 (mitogen-activated protein kinase kinase kinase 20)
- AFAP1L2 (actin filament associated protein 1 like 2)
- VEGFA (vascular endothelial growth factor A)
- ALKAL2 (ALK and LTK ligand 2)
- MOB3C (MOB kinase activator 3C)
- SAV1 (salvador family WW domain containing protein 1)
- A0A8W4FCJ8
- PAK2 (p21 (RAC1) activated kinase 2)
- GCN1 (GCN1 activator of EIF2AK4)
- DDX3X (DEAD-box helicase 3 X-linked)
- RHEB (Ras homolog, mTORC1 binding)
- MAPRE3 (microtubule associated protein RP/EB family member 3)
- STAP1 (signal transducing adaptor family member 1)
- CDK5R1 (cyclin dependent kinase 5 regulatory subunit 1)
- EGF (epidermal growth factor)
- HTR2A (5-hydroxytryptamine receptor 2A)
- CCND3 (cyclin D3)
- CCNT2 (cyclin T2)
- STK11 (serine/threonine kinase 11)
- RPLP1 (ribosomal protein lateral stalk subunit P1)
- MOB2 (MOB kinase activator 2)
- A0A287A0E5
- CCNT1 (cyclin T1)
- TCL1A (TCL1 family AKT coactivator A)
- RGCC (regulator of cell cycle)
- EPO (erythropoietin)
- SPRY2 (sprouty RTK signaling antagonist 2)
- CDK5R2 (cyclin dependent kinase 5 regulatory subunit 2)
- A0A8W4FNH2
- A0A8W4FLJ0
- GHRL (ghrelin and obestatin prepropeptide)
- TCL1B (TCL1 family AKT coactivator B)
- MLST8 (MTOR associated protein, LST8 homolog)
- A0A8W4F8X4
- HBEGF (heparin binding EGF like growth factor)
- SLC27A1 (solute carrier family 27 member 1)
- ANGPT4 (angiopoietin 4)
- DBF4B (DBF4 zinc finger B)
- MOB3A (MOB kinase activator 3A)
- DAXX (death domain associated protein)
- GPRC5B (G protein-coupled receptor class C group 5 member B)
- MOB3B (MOB kinase activator 3B)
- MAP3K12 (mitogen-activated protein kinase kinase kinase 12)
- DGKQ (diacylglycerol kinase theta)
- IGF2 (insulin like growth factor 2)
- ABL1 (ABL proto-oncogene 1, non-receptor tyrosine kinase)
- CD40LG (CD40 ligand)
- RPTOR (regulatory associated protein of MTOR complex 1)
- CCND1 (cyclin D1)
- WNT11 (Wnt family member 11)
- A0A287B846
- CCNK (cyclin K)
- STRADB (STE20 related adaptor beta)
- FERMT2 (FERM domain containing kindlin 2)
- SAMD15 (sterile alpha motif domain containing 15)
- NEK9 (NIMA related kinase 9)
- DELE1 (DAP3 binding cell death enhancer 1)
- DAB2IP (DAB2 interacting protein)
- A0A286ZHX0
- CCNYL1 (cyclin Y like 1)
- DBF4 (DBF4-CDC7 kinase regulatory subunit)
- ETAA1 (ETAA1 activator of ATR kinase)
- CD24
- GPRC5A (G protein-coupled receptor class C group 5 member A)
- A0A5G2QST0
- CAB39 (calcium binding protein 39)
- F1SBK3
- GREM1 (gremlin 1, DAN family BMP antagonist)
- MTCP1 (mature T cell proliferation 1)
- FAM20A (FAM20A golgi associated secretory pathway pseudokinase)
- TOPBP1 (DNA topoisomerase II binding protein 1)
- LOC100523736 (ciliary microtubule-associated protein 3)
- PARP8 (poly(ADP-ribose) polymerase family member 8)
- TOM1L1 (target of myb1 like 1 membrane trafficking protein)
- A0A287AEC1
- CKS1B (CDC28 protein kinase regulatory subunit 1B)
- IQGAP1 (IQ motif containing GTPase activating protein 1)
- AGRN (agrin)
- STRADA (STE20 related adaptor alpha)
- AXIN1 (axin 1)
- A0A8W4FH30
- ERBB3 (erb-b2 receptor tyrosine kinase 3)
- SPDYA (speedy/RINGO cell cycle regulator family member A)
